# MP_ABNORMAL_AUTONOMIC_NERVOUS_SYSTEM_PHYSIOLOGY

Organism: Mus musculus
Source: MSigDB 2026.2.Mm, Mammalian Phenotype Ontology

any functional anomaly of the function of the sensory and motor neurons that run between the central nervous system (especially the hypothalamus and medulla oblongata) and various internal organs (heart, lungs, endocrine and exocrine glands), responsible for controlling involuntary bodily functions

Members (40):
- Ache (acetylcholinesterase)
- Acvrl1 (activin A receptor, type II-like 1)
- Adra1b (adrenergic receptor, alpha 1b)
- Agtr2 (angiotensin II receptor, type 2)
- Akap10 (A kinase anchor protein 10)
- Arl6 (ADP-ribosylation factor-like 6)
- Avpr1a (arginine vasopressin receptor 1A)
- Cacna1b (calcium channel, voltage-dependent, N type, alpha 1B subunit)
- Calca (calcitonin/calcitonin-related polypeptide, alpha)
- Cela2a (chymotrypsin-like elastase family, member 2A)
- Chrna3 (cholinergic receptor, nicotinic, alpha polypeptide 3)
- Cpeb2 (cytoplasmic polyadenylation element binding protein 2)
- Cyp19a1 (cytochrome P450, family 19, subfamily a, polypeptide 1)
- Dbx1 (developing brain homeobox 1)
- Drd5 (dopamine receptor D5)
- Edn1 (endothelin 1)
- Elp1 (elongator complex protein 1)
- Ffar3 (free fatty acid receptor 3)
- Fgf2 (fibroblast growth factor 2)
- Gpsm1 (G-protein signalling modulator 1 (AGS3-like, C. elegans))
- Hnrnph2 (heterogeneous nuclear ribonucleoprotein H2)
- Kdm6b (KDM1 lysine (K)-specific demethylase 6B)
- Lep (leptin)
- Maged1 (MAGE family member D1)
- Mecp2 (methyl CpG binding protein 2)
- Ndn (necdin, MAGE family member)
- Ndufs4 (NADH:ubiquinone oxidoreductase core subunit S4)
- Nhlh1 (nescient helix loop helix 1)
- Ntrk1 (neurotrophic tyrosine kinase, receptor, type 1)
- Oxt (oxytocin)
- Pirt (phosphoinositide-interacting regulator of transient receptor potential channels)
- Pou4f3 (POU domain, class 4, transcription factor 3)
- Prkaa2 (protein kinase, AMP-activated, alpha 2 catalytic subunit)
- Prlh (prolactin releasing hormone)
- Ren1 (renin 1 structural)
- Robo3 (roundabout guidance receptor 3)
- Slc17a6 (solute carrier family 17 (sodium-dependent inorganic phosphate cotransporter), member 6)
- Tnnc1 (troponin C, cardiac/slow skeletal)
- Tph2 (tryptophan hydroxylase 2)
- Vav3 (vav guanine nucleotide exchange factor 3)

Exact source: MP:0006276
